Organism: Homo sapiens
Source: Probes & Drugs

Targets (6):
- GSK3B (glycogen synthase kinase 3 beta): biochemical pActivity 5.1
- NLK (nemo like kinase): inhibitor; biochemical pActivity 5.72
- DDR1 (discoidin domain receptor tyrosine kinase 1): inhibitor; biochemical pActivity 5.75
- JAK2 (Janus kinase 2): inhibitor; biochemical pActivity 7.14
- MAPK14 (mitogen-activated protein kinase 14): inhibitor; biochemical pActivity 6.0
- ACVR1B (activin A receptor type 1B): inhibitor; biochemical pActivity 5.99

Compound: GW827396X
